GO term: vesicle cargo loading
Species: Xenopus tropicalis
Database: Gene Ontology annotations
Description: The formation of a macromolecular complex between the coat proteins and proteins and/or lipoproteins that are going to be transported by a vesicle.
Identifier: GO:0035459
Synonyms: cargo loading into vesicle; cargo selection
Parent terms: is a transport; part of vesicle-mediated transport
Child terms with annotated genes: COPII-coated vesicle cargo loading (9)
Aspect: biological process
Evidence codes: IBA biological aspect of ancestor

Genes annotated directly (2):
- mia2 (MIA SH3 domain ER export factor 2): involved in, IBA
- mia3 (MIA SH3 domain ER export factor 3): involved in, IBA

Further genes annotated to more specific terms (9):
- sec31b (SEC31 homolog B, COPII coat complex component)
- sec23a (Sec23 homolog A, COPII coat complex component)
- sec24d (SEC24 homolog D, COPII coat complex component)
- sec24c (SEC24 homolog C, COPII coat complex component)
- sec24b (SEC24 homolog B, COPII coat complex component)
- sec23b (Sec23 homolog B, COPII coat complex component)
- LOC100491292 (circularly permutated Ras protein 1)
- sec24a (SEC24 homolog A, COPII coat complex component)
- sec31a (SEC31 homolog A, COPII coat complex component)
